# PMC7823074-ciaa751 Suppl Supplementary Table 4.xlsx-Up-reg In IH-TB-Ensembl ID

Organism: Homo sapiens
Source: Enrichr library Rummagene signatures
Set type: gene sets mined from supplementary tables of open-access papers
Resource: https://rummagene.com/

Labelled up (400):
NECAB2, ZMYND15, GNAI2, TMEM40, NEDD8, SCN1B, SUPT4H1, MCEMP1, PPP1R11, CLPP, COX8A, STX5, ZNF213, PGD, ANPEP, LILRB1, LRRC25, CMTM7, OST4, SNX20, ATOSB, NENF, AGTRAP, R3HDM4, ROGDI,
MICU1, CFL1, ITGA7, IFITM2, TPI1, SIRPG, S100A9, LCN2, FPR1, EVA1B, TMEM141, RASGRP4, OTUB1, UBALD2, ARHGDIB, ZC3H12A, GLT1D1, GPR108, GRAMD1A, PPBP, MINDY1, DNAJC4, PTCRA, FAM32A, MYO7B,
SEMA4A, TNFRSF1A, TNIP1, CMTM5, GPR84, ERGIC1, COTL1, CEBPD, ZYX, CHCHD1, NAA38, KCNH3, GFI1B, RPS26P11, CRTC2, TMEM115, TMEM11, NRGN, PDK3, RNASE3, SH3GL1, GPX1, DCTN3, RNF5, ARAF,
TMEM88, TNNT1, EHD1, PRR14, LRRC61, SSU72, LILRB2, FKBP1A, KREMEN1, CYB5R1, MED11, TUBA4A, RPS27A, LRFN1, PADI2, NSFL1C, UBE2L5, IGFLR1, H2BC11, TPST2, VPS9D1, GSK3A, APOO, GYPE, FAM222B,
RNF181, PTMS, STN1, GNG5, RAC1, LILRA3, PNPLA2, PGAM4, H1-2, S100A11, UBE2L3, PRKAG1, CD55, FAM89B, DEDD, TIMP1, BORCS8, NCSTN, TRIR, CPQ, RTL8C, DPM3, ALOX5AP, GPSM3, RAB1B,
MPZ, PHC2, TAPBP, SIRPA, GSTK1, LILRA6, RPS15, TREML1, NSMCE1, ROPN1L, PPM1M, BEX3, GABARAPL2, LILRA2, SH2B2, IFITM3, ECE1, SLC26A8, MARCHF2, MANSC1, U2AF1L4, EXOSC4, GYPB, REPS2, PRAF2,
KIAA2013, TADA3, CYSTM1, NDUFA13, ACRBP, TXNL4A, GPX4, ATOX1, ATP6V1F, LRPAP1, SECTM1, FLOT2, PF4V1, RAB4B, SH2D3C, LILRA5, MMP25, LGALS1, RAB36, LAMTOR1, LRG1, TNFRSF12A, LILRB5, ADGRG3, GAPDH,
TMEM121B, FCGR1A, CASP4, BLOC1S1, TFE3, PSMB4, CASP5, PGLYRP1, FXYD5, SIRT6, GP9, PYCARD, NFE2, CTSA, ZDHHC12, TAX1BP3, LILRA1, RTN2, IFITM1, NCF4, TMEM258, RAB11B, P2RY13, NDUFB11, GYPA,
MAPK3, MMP9, FLOT1, SNX3, ROMO1, MPIG6B, POLR2J2, ARF5, CD99, NDUFAF3, TMSB10, SIRPB1, SH3BGRL3, TRIM21, UQCR10, NUCB1, GP1BA, AKT1S1, PDLIM7, SHKBP1, IFI27, MYL12B, H2BC13, PRKACA, VKORC1,
PILRB, FCER1G, GPR162, PGLS, STMP1, PRR13, DYSF, KXD1, RPL37A, RGS3, RTL8A, DYNLRB1, ARRB2, BBLN, WBP2, CAPZB, CDC123, GAS2L1, EAPP, WAS, CAPNS1, ATP6V0E1, POLR2J3, CDA, RHOG,
STXBP2, KCMF1, NAA11, FKBP1C, CLU, IFI27L1, RAB11A, CYB5R3, CXCL16, MLF2, CINP, INSL3, DCXR, NFAM1, SMARCD3, BCL3, PSENEN, NME4, SLC25A44, MYL12A, GSTO1, GLIPR2, ALPL, PRSS57, FGR,
AMZ2, BATF, USB1, FCGR1BP, SRF, RABIF, ARG1, DESI1, ATP5PD, PLP2, ELF4, ARPC2, MSRB1, BRI3, LAPTM4A, IL2RG, SPI1, NRM, RAB1C, TGFB1I1, IL1R2, PPP1R18, UPP1, NINJ2, HDGF,
YWHAE, NT5M, TRAPPC1, NHLH1, MOSPD3, PMF1-BGLAP, ZC3H3, ERLIN1, RNASE2, AHSP, CLIC1, SEC61G, RPL37AP8, RNF167, NARF, TSG101, TEX261, DOK3, VPS25, RPL28, TSPO, RPS26, WDR83OS, KIAA0040, FCGR2A,
CST7, SLPI, MIEN1, SERPINA1, SSR2, TMCO6, IDH3G, LY6G5C, NFIC, NOP10, PF4, HSPB1, CALM3, GRINA, NFKBID, GNG5B, PDLIM1, FTL, TGFB1, LILRA4, ARL8A, H2BC5, COX6B1, TAF10, LBHD1,
RTL8B, SDHB, INAFM1, CSNK2B, RAB7A, NFKBIA, TMEM120A, AP3B2, YIPF3, ADAMTS2, AGPAT1, LIMK1, RSU1, PFN1, CD177, TMEM119, RGS19, SELPLG, PGAM1, POLR2J, TYROBP, TAF12, TXN, FRAT2, ZDHHC19,
TBC1D10B, ZNF467, CMIP, TMEM91, GRB10, CETN2, GYG1, EFHD2, ZFP36, MOB3A, MAP2K2, BUD31, UBE2F, RAB13, CLDN9, IFI27L2, DEDD2, TMEM59, SRA1, SERF2, COX6A1, EPN1, ALDOA, CD63, PMF1

Study: PMC7823074
